Relations of Homo sapiens TUBG2 in MSigDB transcription factor motif sets, through Pathway Commons

TUBG2 has its expression controlled by NRF1; REPIN1.